Organism: Homo sapiens
Source: Enrichr library Jensen COMPARTMENTS
Set type: proteins located in a subcellular compartment
Resource: http://compartments.jensenlab.org/

Genes (684):
ABAT, ABTB1, ABTB2, ABTB3, ACTB, ACTL6A, ACVR1, ACVR1B, ACVR1C, AEBP2, AKAP4, AMFR, ANAPC1, ANAPC10, ANAPC11, ANAPC13, ANAPC15, ANAPC16, ANAPC2, ANAPC4, ANAPC5, ANAPC7, ANKIB1, ARIH1, ARIH2,
ASB10, ASB14, ASB15, ASB16, ASB18, ASB2, ASB3, ASB4, ASH2L, ATG13, ATG14, ATG3, ATXN7, ATXN7L3, AUP1, BABAM2, BACC1, BACH1, BACH2, BARD1, BCCIP, BECN1, BMI1, BRAP, BRCA1,
BRCC3, BRD1, BRD8, BRPF1, BRPF3, BTBD1, BTBD16, BTBD18, BTBD2, BTBD3, BTBD6, BTBD9, BTRC, BUB1B, C10orf120, CAB39, CACUL1, CAND1, CBLL1, CBX2, CBX4, CBX5, CBX7, CBX8, CCIN,
CCNA1, CCNA2, CCNC, CCND1, CCND2, CCND3, CCNE1, CCNE2, CCNF, CCNH, CCNK, CCNL1, CCNL2, CCNQ, CCNT1, CCNT2, CCNY, CDC16, CDC23, CDC26, CDC27, CDC73, CDK12, CDK13, CDK14,
CDK2, CDK4, CDK6, CDK7, CDK9, CDKN1A, CDKN1B, CDKN2D, CHD8, CHM, CHML, CHRAC1, CHUK, CKS1B, CKS1BP7, CKS2, COMMD1, CRBN, CRCP, CREBBP, CTDP1, CTR9, CUL1, CUL2, CUL3,
CUL4A, CUL4B, CUL5, CUL7, CUL9, CXXC1, DAD1, DCAF10, DCAF11, DCAF12, DCAF13, DCAF16, DCAF17, DCAF4, DCAF5, DCAF6, DCAF7, DCAF8, DCUN1D1, DCUN1D2, DCUN1D3, DCUN1D4, DCUN1D5, DDB1, DDB2,
DDOST, DHTKD1, DLD, DLST, DMAP1, DPM1, DPM2, DPM3, DPY30, DR1, DTL, DYDC1, DYDC2, DYRK2, E2F6, ECD, EEA1, EED, ELOB, ELOC, ELP1, ELP2, ELP3, ELP4, ENC1,
ENG, ENY2, EP300, EP400, EPC1, EPC2, ERC1, ERCC1, ERCC2, ERCC3, ERCC4, ERCC8, ERN1, EZH1, EZH2, FBH1, FBXL12, FBXL15, FBXL19, FBXL2, FBXL22, FBXL3, FBXL4, FBXL5, FBXL7,
FBXO10, FBXO11, FBXO15, FBXO17, FBXO2, FBXO21, FBXO24, FBXO25, FBXO27, FBXO31, FBXO32, FBXO39, FBXO4, FBXO44, FBXO6, FBXO7, FBXO8, FBXO9, FBXW11, FBXW4, FBXW5, FBXW7, FBXW8, FNTA, FNTB,
GAN, GLMN, GMCL1, GOLGA7, GOLGA7B, GPR37, GTF2A1, GTF2A1L, GTF2A2, GTF2B, GTF2E1, GTF2E2, GTF2F1, GTF2F2, GTF2H1, GTF2H2, GTF2H3, GTF2H4, GTF2H5, HCFC1, HDAC2, HDAC9, IKBKB, IKBKG, ING3,
ING4, ING5, INO80C, INSR, INTS1, INTS10, INTS11, INTS12, INTS2, INTS3, INTS4, INTS5, INTS6, INTS7, INTS8, INTS9, IRS1, JADE1, JADE2, JADE3, JARID2, KANSL1, KANSL1L, KANSL2, KANSL3,
KAT14, KAT2A, KAT2B, KAT5, KAT6A, KAT6B, KAT7, KAT8, KBTBD11, KBTBD12, KBTBD13, KBTBD2, KBTBD3, KBTBD4, KBTBD6, KBTBD7, KBTBD8, KCTD10, KCTD13, KCTD17, KCTD2, KCTD5, KDM6A, KEAP1, KGD4,
KLHDC7A, KLHDC7B, KLHDC8A, KLHL1, KLHL10, KLHL11, KLHL12, KLHL13, KLHL14, KLHL15, KLHL17, KLHL18, KLHL2, KLHL20, KLHL21, KLHL22, KLHL23, KLHL24, KLHL25, KLHL26, KLHL27, KLHL28, KLHL29, KLHL3, KLHL30,
KLHL31, KLHL32, KLHL33, KLHL34, KLHL36, KLHL38, KLHL4, KLHL40, KLHL41, KLHL42, KLHL5, KLHL7, KLHL8, KLHL9, KMT2A, KMT2C, KMT2D, KMT2E, KRTCAP2, LAS1L, LEO1, LMO7, MAD2L2, MAGT1, MAP3K5,
MAP3K7, MARCHF6, MAT2A, MAT2B, MAX, MBIP, MCM3, MCRS1, MEAF6, MED1, MED10, MED11, MED12, MED14, MED17, MED18, MED20, MED21, MED24, MED27, MED30, MED31, MED4, MED6, MED7,
MEN1, METTL1, METTL14, METTL3, MGA, MIB2, MLL4, MMS19, MNAT1, MORF4L1, MORF4L2, MPHOSPH8, MPPH, MRGBP, MSL1, MSL2, MSL3, MTF2, MTOR, MYO6, NAA10, NAA11, NAA15, NAA16, NAA20,
NAA25, NAA30, NAA35, NAA38, NAT16, NCOA6, NEDD4, NEK10, NRBF2, OGDH, OGDHL, OGT, ORMDL1, ORMDL2, ORMDL3, OS9, OSTC, OTULIN, PAF1, PAGR1, PAXIP1, PCGF2, PCGF6, PDSS1, PDSS2,
PELP1, PEX2, PFKFB1, PFKL, PFKM, PGGT1B, PHC1, PHC2, PHC3, PHF20, PHKA1, PHKA2, PHKB, PHKG1, PHKG2, PIAS4, PIGV, PIK3C2A, PIK3C2B, PIK3C2G, PIK3C3, PIK3CA, PIK3CB, PIK3CD, PIK3CG,
PIK3R1, PIK3R2, PIK3R3, PIK3R4, PIK3R5, PLRG1, POLA1, POLA2, POLD1, POLD3, POLD4, POLE, POLE2, POLE3, POLE4, POLG, POLR1A, POLR1B, POLR1C, POLR1D, POLR1E, POLR1F, POLR1G, POLR1H, POLR2A,
POLR2B, POLR2C, POLR2D, POLR2E, POLR2F, POLR2G, POLR2H, POLR2I, POLR2J, POLR2J2, POLR2J3, POLR2K, POLR2L, POLR2M, POLR3A, POLR3B, POLR3C, POLR3D, POLR3E, POLR3F, POLR3G, POLR3GL, POLR3H, POLR3K, PPARGC1A,
PPP1CA, PPP1CB, PPP1CC, PRDM4, PRIM1, PRKAA1, PRKAA2, PRKAB1, PRKAB2, PRKACA, PRKACB, PRKAG1, PRKAG2, PRKAG3, PRKAR1A, PRKAR1B, PRKAR2A, PRKAR2B, PRKN, PRMT5, PRPF31, PRPS2, PRPSAP2, PTAR1, PYCARD,
PYDC1, RABGGTA, RABGGTB, RAD18, RB1CC1, RBBP4, RBBP5, RBBP7, RBCK1, RBX1, RCHY1, RECQL5, REV3L, RING1, RNF11, RNF14, RNF144A, RNF144B, RNF168, RNF19A, RNF19B, RNF2, RNF20, RNF216, RNF217,
RNF222, RNF31, RNF4, RNF40, RNF7, RNF8, RPAP2, RPN1, RPN2, RPRD1A, RPRD1B, RPRD2, RTF1, RUVBL1, RUVBL2, SAP130, SEL1L, SENP3, SESN2, SETD1A, SETD1B, SGF29, SHARPIN, SKIC8, SKP1,
SKP2, SMURF2, SPCS1, SPCS2, SPCS3, SPOP, SPOPL, SPTLC1, SPTLC2, SPTLC3, SPTSSA, SPTSSB, STK38, STT3A, STT3B, STUB1, SUGT1, SUPT20H, SUPT3H, SUPT7L, SUZ12, SYVN1, TADA1, TADA2A, TADA2B,
TADA3, TAF1, TAF10, TAF11, TAF12, TAF13, TAF1L, TAF2, TAF3, TAF4, TAF4B, TAF5, TAF5L, TAF6, TAF6L, TAF7, TAF7L, TAF8, TAF9, TAF9B, TBP, TBPL1, TCEA1, TENT2, TERT,
TEX10, TGFBR1, TGFBR2, TNFAIP1, TOPORS, TRAF2, TRAF7, TRMT6, TRMT61A, TRMT61B, TRPC4AP, TRRAP, TSPAN17, TUSC3, UBE2A, UBE2B, UBE2C, UBE2D1, UBE2D2, UBE2E1, UBE2I, UBE2J2, UBE2L3, UBE2N, UBE2S,
UBE2U, UBE2V1, UBE2V2, UBE4A, UBE4B, UBR1, UBR2, UBR3, ULK1, URI1, USP22, USP33, USP34, USP47, USP51, VAC14, VHL, VHLL, WDR4, WDR5, WDR75, WDR82, WTAP, WWP1, WWP2,
YEATS2, YEATS4, ZDHHC9, ZER1, ZNF335, ZNF768, ZYG11A, ZYG11B, ZZZ3

Set: Transferase complex
